negative regulation of endothelial cell apoptotic process (GO:2000352)
Rattus norvegicus, miEAA, GO Annotations indirect mature

microRNAs (3):
- rno-miR-143-3p
- rno-miR-21-5p
- rno-miR-221-5p
